Organism: Saccharomyces cerevisiae S288C
Source: Gene Ontology annotations
Aspect: biological process
Evidence codes: IDA direct assay; IMP mutant phenotype

Genes annotated directly (2):
- HCM1 (Hcm1p): involved in, IMP PMID:33339134
- RMD9 (Rmd9p): involved in, IDA PMID:33876744

GO term: regulation of mitochondrial transcription
Any process that modulates the frequency, rate or extent of transcription occurring in the mitochondrion.
Identifier: GO:1903108
Synonyms: regulation of transcription from mitochondrial promoter
Parent terms: is a regulation of DNA-templated transcription; is a regulation of mitochondrial gene expression
Regulates: regulates mitochondrial transcription
